Organism: Rattus norvegicus
Source: miEAA, GO Annotations indirect mature

microRNAs (1):
rno-miR-375-3p

microRNA set: G-protein beta-subunit binding (GO:0031681)
